Organism: Homo sapiens
Source: miEAA, GO Annotations indirect mature

microRNAs (2):
- hsa-miR-10b-5p
- hsa-miR-16-5p

microRNA set: vascular associated smooth muscle cell differentiation (GO:0035886)
